Organism: Drosophila melanogaster
Source: Alliance of Genome Resources disease annotations
Evidence codes: IEA electronic annotation

Associated genes (1):
- AsnRS (Asparaginyl-tRNA synthetase): implicated via orthology, IEA based on DED81 (Sce)

Further genes annotated to more specific terms (15):
- CG4461 (uncharacterized protein)
- CG13133 (uncharacterized protein)
- GlyRS (Glycyl-tRNA synthetase)
- Hsp67Bc (Heat shock gene 67Bc)
- DCTN1-p150 (Dynactin 1, p150 subunit)
- stv (starvin)
- nan (nanchung)
- Dred (Dctn1-related)
- TrpRS (Tryptophanyl-tRNA synthetase)
- iav (inactive)
- ReepA (Receptor expression enhancing protein A)
- ChT (Choline transporter)
- alpha-Spec (alpha Spectrin)
- Seipin (seipin)
- l(2)efl (lethal (2) essential for life)

Disease: autosomal dominant distal hereditary motor neuronopathy
A spinal muscular atrophy that is characterized by progressive distal motor weakness and muscular atrophy of the peripheral nervous system without sensory impairment, that is caused by anterior horn cell degeneration, and that has material basis in autosomal dominant inheritance.
Identifier: DOID:0111198
Synonyms: autosomal dominant dHMN; autosomal dominant distal hereditary motor neuropathy; autosomal dominant distal spinal muscular atrophy
Parent terms: is a autosomal dominant disease; is a spinal muscular atrophy
Child terms with annotated genes: autosomal dominant distal hereditary motor neuronopathy 15 (1); autosomal dominant distal hereditary motor neuronopathy 11 (1); autosomal dominant distal hereditary motor neuronopathy 13 (1); autosomal dominant distal hereditary motor neuronopathy 7 (1); autosomal dominant distal hereditary motor neuronopathy 14 (2); autosomal dominant distal hereditary motor neuronopathy 5 (1); autosomal dominant distal hereditary motor neuronopathy 12 (1); autosomal dominant distal hereditary motor neuronopathy 2 (2); autosomal dominant distal hereditary motor neuronopathy 3 (3); autosomal dominant distal hereditary motor neuronopathy 9 (1); autosomal dominant distal hereditary motor neuronopathy 8 (2)
